foot
Mus musculus, Alliance of Genome Resources curated wild-type expression

Identifier: EMAPA:17459
Parent terms: is a autopod; part of hindlimb
Child terms with annotated genes: foot mesenchyme (332); foot skin (54); plantar pad (15); tarsus (70); hindlimb digit (421); foot epithelium (15); metatarsus (152); hindlimb interdigital region (129); foot joint (26); foot bone (250); foot muscle (10)
Aspect: anatomical structure
Further genes annotated only to more specific terms: 590

Genes expressed here (239):
- Abtb2 (ankyrin repeat and BTB domain containing 2): (TS23, RNA in situ) PMID:21267068
- Actn3: (TS23, RNA in situ) PMID:21267068
- Adamts5: (TS23, RNA in situ) PMID:19250981
- Adamtsl2: (TS25, RNA in situ) PMID:17509843; (TS23, RNA in situ) PMID:21267068
- Adarb2: (TS23, RNA in situ) PMID:21267068
- Adgra3: (TS23, RNA in situ) PMID:21267068
- Adgre1: (TS20, immunohistochemistry) PMID:11076747
- Adgrg2: (TS23, RNA in situ) PMID:21267068
- Aebp2: (TS23, RNA in situ) PMID:21267068
- Ahsg: (TS23, RNA in situ) PMID:21267068
- Angptl2: (TS23, RNA in situ) PMID:21267068
- Apex1: (TS23, RNA in situ) PMID:21267068
- Appl2: (TS23, RNA in situ) PMID:21267068
- Arl8b: (TS23, RNA in situ) PMID:21267068
- Arpp21 (cyclic AMP-regulated phosphoprotein, 21): (TS23, RNA in situ) PMID:21267068
- Art1: (TS23, RNA in situ) PMID:21267068
- Asb4: (TS23, RNA in situ) PMID:21267068
- Ascl2: (TS23, RNA in situ) PMID:21267068
- Atp2a1: (TS23, RNA in situ) PMID:21267068
- Atp6v1b1: (TS23, RNA in situ) PMID:21267068
- Atp8b2: (TS23, RNA in situ) PMID:21267068
- Atrx: (TS21, RNA in situ) PMID:21672208; (TS20, RNA in situ) PMID:21672208
- B3galt2: (TS23, RNA in situ) PMID:21267068
- Barx2: (TS23, RNA in situ) PMID:21267068
- Bhlha9: (TS22, knock-in reporter) PMID:24852374; (TS21, knock-in reporter) PMID:24852374; 2 more
- Bmp4: (TS21, RNA in situ) PMID:11470817; (TS20, RNA in situ) PMID:11470817
- C1qa: (TS21, RNA in situ) PMID:11076747
- Casp3: (TS22, western) PMID:10049561; (TS23, western) PMID:10049561; 3 more
- Ccn4: (TS23, RNA in situ) PMID:21267068
- Cd82: (TS23, RNA in situ) PMID:21267068
- Cdh5: (TS23, RNA in situ) PMID:30225906; (TS22, RNA in situ) PMID:30225906; 1 more
- Cdon: (TS25, RNA in situ) PMID:10974670
- Chst5: (TS23, RNA in situ) PMID:21267068
- Cited1: (TS23, RNA in situ) PMID:21267068
- Clcn2: (TS23, RNA in situ) PMID:21267068
- Col11a1: (TS23, RNA in situ) PMID:21267068
- Col2a1: (TS20, RNA in situ) PMID:18651652; (TS20, RNA in situ) PMID:22708793
- Cped1: (TS23, RNA in situ) PMID:21267068
- Crabp2: (TS23, RNA in situ) PMID:21267068
- Crlf1: (TS23, RNA in situ) PMID:21267068
- Csrp3: (TS23, RNA in situ) PMID:21267068
- Cst6: (TS28, RT-PCR) PMID:12393798
- Cxxc4: (TS23, RNA in situ) PMID:21267068
- Cyp26b1: (TS20, RNA in situ) PMID:24733397; (TS21, RNA in situ) PMID:24733397; 1 more
- D16Ertd472e: (TS23, RNA in situ) PMID:21267068
- Dab1: (TS23, RNA in situ) PMID:21267068
- Dcx: (TS23, RNA in situ) PMID:21267068
- Dkk1 (dickkopf WNT signaling pathway inhibitor 1): (TS23, RNA in situ) PMID:21267068
- Dlx1: (TS23, RNA in situ) PMID:21267068
- Dync1i1: (TS23, RNA in situ) PMID:21267068
- Ebf3 (early B cell factor 3): (TS23, RNA in situ) PMID:21267068
- Efna1: (TS21, RNA in situ) PMID:8903354
- Efna4: (TS20, RNA in situ) PMID:8903354
- Efna5: (TS21, RNA in situ) PMID:8903354
- Efnb1 (ephrin B1): (TS22, RNA in situ) PMID:8903354; (TS20, RNA in situ) PMID:8903354
- Egfl6: (TS22, RNA in situ) PMID:11044626
- Epcam: (TS23, RNA in situ) PMID:21267068
- Epyc: (TS23, RNA in situ) PMID:21267068
- Erbb3: (TS23, RNA in situ) PMID:21267068
- Ets1: (TS21, RNA in situ) PMID:7689222
- Eva1a: (TS23, RNA in situ) PMID:21267068
- Evx2: (TS20, RNA in situ) PMID:7579515
- Exo1: (TS23, RNA in situ) PMID:21267068
- Fbln2 (fibulin 2): (TS23, RNA in situ) PMID:21267068
- Fbln7: (TS23, RNA in situ) PMID:21267068
- Fgf10: (TS20, RNA in situ) PMID:10518490
- Fgf18: (TS20, RNA in situ) PMID:31290205
- Fgf4: (TS20, RNA in situ) PMID:9073443; (TS20, RNA in situ) PMID:1531642
- Fgfr4: (TS23, RNA in situ) PMID:21267068
- Fmo2: (TS23, RNA in situ) PMID:21267068
- Fn1: (TS22, RNA in situ) PMID:16911276
- Fndc3a (fibronectin type III domain containing 3A): (TS23, RNA in situ) PMID:21267068
- Fos: (TS25, immunohistochemistry) PMID:8668344
- Fosb: (TS25, immunohistochemistry) PMID:8668344
- Foxp2: (TS23, RNA in situ) PMID:21267068
- Frat1: (TS20, knock-in reporter) PMID:10534617
- Fst: (TS23, RNA in situ) PMID:21267068
- Fstl5: (TS23, RNA in situ) PMID:33105483
- Gas2: (TS20, western) PMID:10049561; (TS21, western) PMID:10049561; 2 more
- Gatm: (TS23, RNA in situ) PMID:21267068
- Gdf11: (TS20, RNA in situ) PMID:10075854
- Gdf5: (TS23, RNA in situ) PMID:21267068
- Gdf6: (TS23, RNA in situ) PMID:21267068
- Gfy: (TS23, RNA in situ) PMID:21267068
- Gjd4: (TS23, RNA in situ) PMID:21267068
- Gli3: (TS21, RNA in situ) PMID:31169497; (TS20, RNA in situ) PMID:9006072; 2 more
- Glipr2: (TS23, RNA in situ) PMID:21267068
- Gpc5: (TS23, RNA in situ) PMID:21267068
- Gpr19: (TS23, RNA in situ) PMID:21267068
- Gpx1: (TS21, RNA in situ) PMID:15789223
- Gpx4: (TS21, RNA in situ) PMID:16458079
- Grik2: (TS23, RNA in situ) PMID:21267068
- Grm4: (TS23, RNA in situ) PMID:21267068
- Hhip: (TS23, RNA in situ) PMID:21267068
- Hipk3: (TS23, RNA in situ) PMID:21267068
- Hoxa13: (TS22, knock-in reporter) PMID:20034107; (TS22, RNA in situ) PMID:20034107; 2 more
- Hoxd11: (TS20, RNA in situ) PMID:22708793
- Hoxd12: (TS20, RNA in situ) PMID:9409670; (TS20, RNA in situ) PMID:22708793; 3 more
- Hoxd13: (TS20, RNA in situ) PMID:7579515; (TS20, RNA in situ) PMID:23749471; 3 more
- Hoxd9: (TS23, RNA in situ) PMID:21267068
- Hspb3: (TS23, RNA in situ) PMID:21267068
- Igdcc4: (TS23, RNA in situ) PMID:21267068
- Igf1: (TS20, RNA in situ) PMID:10926090
- Irx5: (TS23, RNA in situ) PMID:21267068
- Itgb6: (TS23, RNA in situ) PMID:21267068
- Kank1: (TS23, RNA in situ) PMID:21267068
- Kctd16: (TS23, RNA in situ) PMID:21267068
- Kdelr2: (TS23, RNA in situ) PMID:21267068
- Kdm5b (lysine demethylase 5B): (TS23, RNA in situ) PMID:14516692; (TS22, RNA in situ) PMID:14516692
- Kif1b: (TS23, RNA in situ) PMID:21267068
- Kitl: (TS20, RNA in situ) PMID:7536655
- Klf4: (TS23, RNA in situ) PMID:21267068
- Klhl13: (TS23, RNA in situ) PMID:21267068
- Klhl40: (TS23, RNA in situ) PMID:21267068
- Kmt2c: (TS22, RNA in situ) PMID:16459028
- Krt1: (TS22, RNA in situ) PMID:7525178
- Krt10: (TS22, RNA in situ) PMID:7525178
- Krt14: (TS20, immunohistochemistry) PMID:36006534
- Lepr: (TS23, RNA in situ) PMID:21267068
- Lgi3 (leucine-rich repeat LGI family, member 3): (TS23, RNA in situ) PMID:21267068
- Lmod3: (TS23, RNA in situ) PMID:21267068
- Lpar4: (TS23, RNA in situ) PMID:21267068
- Lrrk2: (TS20, RNA in situ) PMID:20403420
- Lrrtm1: (TS23, RNA in situ) PMID:21267068
- Ltbp3 (latent transforming growth factor beta binding protein 3): (TS23, RNA in situ) PMID:21267068
- Lypd1: (TS23, RNA in situ) PMID:21267068
- Macf1: (TS23, RNA in situ) PMID:21267068
- Matn1 (matrilin 1, cartilage matrix protein): (TS23, RNA in situ) PMID:21267068
- Meis2: (TS20, RNA in situ) PMID:25861444; (TS21, RNA in situ) PMID:25861444
- Mfsd2a: (TS23, RNA in situ) PMID:21267068
- Mmp17: (TS22, knock-in reporter) PMID:28926609; (TS20, knock-in reporter) PMID:28926609
- Msx1: (TS20, RNA in situ) PMID:8887328
- Msx2 (msh homeobox 2): (TS20, RNA in situ) PMID:8887328
- Mtcl1: (TS23, RNA in situ) PMID:21267068
- Mtdh (metadherin): (TS21, immunohistochemistry) PMID:20736086
- Musk (muscle, skeletal, receptor tyrosine kinase): (TS23, RNA in situ) PMID:21267068
- Myadm (myeloid-associated differentiation marker): (TS23, RNA in situ) PMID:21267068
- Mybpc1: (TS23, RNA in situ) PMID:21267068
- Mybph: (TS23, RNA in situ) PMID:21267068
- Myf5: (TS23, RNA in situ) PMID:21267068
- Myh3: (TS23, RNA in situ) PMID:21267068
- Myh4: (TS23, RNA in situ) PMID:21267068
- Myh7b: (TS23, RNA in situ) PMID:21267068
- Myl1: (TS23, RNA in situ) PMID:21267068
- Myl3: (TS23, RNA in situ) PMID:21267068
- Myl4 (myosin, light polypeptide 4): (TS23, RNA in situ) PMID:21267068
- Mylpf: (TS23, RNA in situ) PMID:21267068
- Mymx: (TS23, RNA in situ) PMID:21267068
- Myo1d: (TS23, RNA in situ) PMID:21267068
- Myod1: (TS22, RNA in situ) PMID:30225906; (TS21, RNA in situ) PMID:30225906; 1 more
- Nbl1: (TS23, RNA in situ) PMID:21267068
- Nedd4l: (TS23, RNA in situ) PMID:21267068
- Nell2 (NEL-like 2): (TS23, RNA in situ) PMID:21267068
- Notch1: (TS20, immunohistochemistry) PMID:36006534
- Npr2 (natriuretic peptide receptor 2): (TS23, RNA in situ) PMID:21267068
- Ntrk3 (neurotrophic tyrosine kinase, receptor, type 3): (TS25, RNA in situ) PMID:8223273; (TS23, RNA in situ) PMID:8223273
- Obscn: (TS23, RNA in situ) PMID:21267068
- Otud6b: (TS20, knock-in reporter) PMID:28343629
- Panx3: (TS23, RNA in situ) PMID:21267068
- Papss2: (TS23, RNA in situ) PMID:21267068
- Paqr4: (TS23, RNA in situ) PMID:21267068
- Parm1: (TS23, RNA in situ) PMID:21267068
- Pax9: (TS20, RNA in situ) PMID:7649395; (TS22, RNA in situ) PMID:7649395
- Pcdha7: (TS23, RNA in situ) PMID:21267068
- Pdc: (TS23, RNA in situ) PMID:21267068
- Pdgfa: (TS23, RNA in situ) PMID:21267068
- Pdia3: (TS20, immunohistochemistry) PMID:15858817
- Phlda1 (pleckstrin homology like domain, family A, member 1): (TS23, RNA in situ) PMID:21267068
- Pitx1: (TS23, RNA in situ) PMID:21267068
- Plcg2: (TS23, RNA in situ) PMID:21267068
- Pnma8b: (TS23, RNA in situ) PMID:21267068
- Pomt2: (TS23, RNA in situ) PMID:21267068
- Popdc2: (TS23, RNA in situ) PMID:21267068
- Por: (TS22, western) PMID:10633870
- Ppfia4: (TS23, RNA in situ) PMID:21267068
- Ppm1l: (TS23, RNA in situ) PMID:21267068
- Prickle1: (TS21, western) PMID:33141892
- Prr32 (proline rich 32): (TS23, RNA in situ) PMID:21267068
- Prune2 (prune homolog 2): (TS23, RNA in situ) PMID:21267068
- Pthlh: (TS22, knock-in reporter) PMID:16355280
- Ptp4a1: (TS22, RNA in situ) PMID:10194868
- Rab27b: (TS23, RNA in situ) PMID:21267068
- Ralgps2: (TS23, RNA in situ) PMID:21267068
- Rarb: (TS21, RNA in situ) PMID:1333403; (TS21, RNA in situ) PMID:10842077
- Rarg: (TS20, RNA in situ) PMID:2161730; (TS23, RNA in situ) PMID:21267068
- Rbp1: (TS21, RNA in situ) PMID:1333403
- Rbp4: (TS27, immunohistochemistry) PMID:23224267
- Rdh10: (TS21, RNA in situ) PMID:25861444; (TS23, RNA in situ) PMID:21267068
- Reep3: (TS23, RNA in situ) PMID:21267068
- Rflna: (TS23, RNA in situ) PMID:21267068
- Rgma: (TS23, RNA in situ) PMID:21267068
- Rnf180: (TS23, RNA in situ) PMID:21267068
- Robo1: (TS22, RNA in situ) PMID:33347679
- Robo2: (TS21, RNA in situ) PMID:33347679; (TS23, RNA in situ) PMID:33347679
- Rprm: (TS23, RNA in situ) PMID:21267068
- Rrm2: (TS23, RNA in situ) PMID:21267068
- Rspo2: (TS22, RNA in situ) PMID:17035101
- Rtl3: (TS23, RNA in situ) PMID:21267068
- Ryr1: (TS22, RNA in situ) PMID:9986730; (TS24, RNA in situ) PMID:9986730
- Sall1: (TS22, RNA in situ) PMID:11404093
- Scx: (TS20, RNA in situ) PMID:30225906; (TS21, RNA in situ) PMID:30225906; 1 more
- Sema3a (sema domain, immunoglobulin domain (Ig), short basic domain, secreted, (semaphorin) 3A): (TS21, RNA in situ) PMID:8817451
- Sfrp2: (TS22, RNA in situ) PMID:9739103; (TS20, RNA in situ) PMID:9739103
- Six1: (TS23, RNA in situ) PMID:21267068
- Slc39a14: (TS23, RNA in situ) PMID:21267068
- Slc40a1 (solute carrier family 40 (iron-regulated transporter), member 1): (TS23, RNA in situ) PMID:21267068
- Smpx (small muscle protein, X-linked): (TS23, RNA in situ) PMID:21267068
- Sms: (TS23, RNA in situ) PMID:21267068
- Snx31: (TS23, RNA in situ) PMID:21267068
- Sox11: (TS21, RNA in situ) PMID:9337129
- Sox9: (TS20, RNA in situ) PMID:22708793
- Sphkap: (TS23, RNA in situ) PMID:21267068
- Spry4: (TS23, RNA in situ) PMID:21267068
- Stk32b: (TS23, RNA in situ) PMID:21267068
- Stmn2 (stathmin-like 2): (TS23, RNA in situ) PMID:21267068
- Tbcc: (TS23, RNA in situ) PMID:21267068
- Tbx2: (TS20, RNA in situ) PMID:8798150
- Tbx3: (TS20, RNA in situ) PMID:8798150
- Tceal3: (TS23, RNA in situ) PMID:21267068
- Tfap2b: (TS23, RNA in situ) PMID:21267068
- Tgfbi: (TS25, RNA in situ) PMID:12963107
- Thbs1: (TS23, RNA in situ) PMID:21267068
- Tmem119 (transmembrane protein 119): (TS23, RNA in situ) PMID:21267068
- Tmtc2: (TS23, RNA in situ) PMID:21267068
- Tnnc2: (TS23, RNA in situ) PMID:21267068
- Traf3ip3 (TRAF3 interacting protein 3): (TS23, RNA in situ) PMID:21267068
- Trnp1 (TMF1-regulated nuclear protein 1): (TS23, RNA in situ) PMID:21267068
- Tspan9: (TS23, RNA in situ) PMID:21267068
- Tut7: (TS23, RNA in situ) PMID:21267068
- Ufsp1: (TS23, RNA in situ) PMID:21267068
- Unc5c: (TS23, RNA in situ) PMID:21267068
- Uqcrh: (TS23, RNA in situ) PMID:21267068
- Vav3: (TS23, RNA in situ) PMID:21267068
- Vcan: (TS21, immunohistochemistry) PMID:34195596
- Vill: (TS23, RNA in situ) PMID:21267068
- Wrnip1: (TS23, RNA in situ) PMID:21267068
- Zdbf2: (TS23, RNA in situ) PMID:21267068
- Zfp157: (TS24, knock-in reporter) PMID:23315963
- Zfp879: (TS23, RNA in situ) PMID:21267068
